Disease: Chlamydiaceae Infections
Species: Homo sapiens
Database: Rat Genome Database disease ontology annotations
Description: Infections with bacteria of the family CHLAMYDIACEAE.
Identifier: DOID:9008090
Synonyms: Chlamydiaceae Infection
Parent terms: is a Gram-Negative Bacterial Infections
Child terms with annotated genes: chlamydia (20); Chlamydophila Infections (10)
Evidence codes: HDA high-throughput direct assay; ISO sequence orthology

Genes annotated directly (4):
- CD1D (CD1d molecule): ISO PMID:23999314
- PLAC8 (placenta associated 8): exacerbates, ISO PMID:22238459 | severity, ISO PMID:22238459
- RIPK3 (receptor interacting serine/threonine kinase 3): HDA PMID:31388311
- PTEN (phosphatase and tensin homolog): ISO PMID:27448447

Further genes annotated to more specific terms (24):
MIR21, MMP14, CCR5, CXCL8, IL10, FOXP3, IFNG, PDCD1, MMP2, HLA-B, PIK3CD, IL17A, TNF, IL13, ICAM1, NOS2, HDC, IDO1, CD274, COL1A1, CD40, LCN2, IDO2, TGFB1
